CD8+ T cell, Kidney, Renal carcinoma
Homo sapiens, CellMarker 2.0

Cell Ontology: CL:0000625
Papers: Signatures and Specificity of Tissue-Resident Lymphocytes Identified in Human Renal Peritumor and Tumor Tissue. Journal of the American Society of Nephrology : JASN 2021 (PMID 34074699)
Tissue: Kidney
Condition: Renal carcinoma

Marker genes (3):
- CD69 (CD69 molecule): experiment (PMID 34074699)
- ITGAE (integrin subunit alpha E): reported as CD103; experiment (PMID 34074699)
- KLRG1 (killer cell lectin like receptor G1): experiment (PMID 34074699)
